gga-miR-191-5p
Gallus gallus, miRDB v6.0

Method: targets predicted by MirTarget, scored from 50 to 100; a score above 80 is most likely real

Predicted targets, score 80 to 90 (7):
ETV1 PCBP2 PWWP2A RC3H2 SALL1 SATB1 VSTM2A
